fenofibrate
Homo sapiens, Harmonizome dataset GeneRIF Biological Term Annotations

A chlorobenzophenone that is (4-chlorophenyl)(phenyl)methanone substituted by a [2-methyl-1-oxo-1-(propan-2-yloxy)propan-2-yl]oxy group at position 1 on the phenyl ring. (Chemical Entities of Biological Interest Ontology, CHEBI_5001)

Set type: biological term
Association: gene-biological term associations from literature-supported statements describing functions of genes
Measurement: association by literature curation

Genes (22):
MBL2, APOC3, KCNQ1, SERPINE1, TPP1, APOB, APOA1, ABCA1, GDF15, CDH13, APOA5, ABCB4, APOE, APOA2, GCKR, EDN1, ADIPOQ, RBP4, CLCN1, PCSK9, CFAP91, PPARA
